Disease: Legg-Calve-Perthes disease
Species: Homo sapiens
Database: Rat Genome Database disease ontology annotations
Description: An osteochondrosis that results in death and fracture located in hip joint.
Identifier: DOID:14415
Synonyms: Calve - Perthes' disease; coxa plana; juvenile osteochond-hip/pelvis; juvenile osteochondrosis of hip and/or pelvis; juvenile osteochondrosis of hip and pelvis; LCP
Parent terms: is a osteochondrosis; is a Femur Head Necrosis
Child terms with annotated genes: ARTHROGRYPOSIS, PERTHES DISEASE, AND UPWARD GAZE PALSY (1)
Evidence codes: EXP inferred from experiment; IAGP association of genotype and phenotype

Genes annotated directly (4):
- COL2A1 (collagen type II alpha 1 chain): EXP from CTD; IAGP from OMIM; IAGP from ClinVar PMID:12429249; 9 more
- CUL4B (cullin 4B): IAGP from ClinVar PMID:25741868
- GNAS (GNAS complex locus): IAGP from ClinVar PMID:21525160
- TMEM208 (transmembrane protein 208): IAGP from ClinVar PMID:25741868

Further genes annotated to more specific terms (1):
NEK9
